Organism: Homo sapiens
Source: miEAA, GO Annotations indirect mature

microRNAs (4):
- hsa-miR-141-3p
- hsa-miR-200a-3p
- hsa-miR-302c-5p
- hsa-miR-552-5p

microRNA set: oviduct epithelium development (GO:0035846)
